# ADNP2 (ADNP homeobox 2)

Organism: Homo sapiens
Source: ChEA3 tissue library, retina
Content: genes co-expressed with the factor in samples of this tissue

Co-expressed genes (300):
GTF3C1, TAF4B, NARS1, FOXK2, CLUH, CLTC, ITCH, AL109923.1, CCDC134, CRK, ESCO1, CTDP1, LOC102724560, DNAJA2, RP11-162A12.3, SSTR5, ME2, USP9X, NFATC1, MYBBP1A, MFSD1P1, HUWE1, RP1-168P16.3, TOP3A, RPTOR,
CNOT1, SMURF2P1, KARS1, RPL7AP65, FECH, ARMC7, PALB2, SNRPGP4, AC005730.2, RPL7P49, ANKRD27, PPEF2, JAG2, ATXN1L, RMC1, KPNA6, SPMAP2, NMT1, SDHB, TGFA, AARS1, GSPT1, USP31, SLC35F2, TRAPPC10,
AKAP10, ZNF407, ARHGEF16, RP11-613C6.4, GNL3L, RPS6KA1, RYKP1, MKNK2, RP11-210K20.6, ZNF317, SMG5, NOTUM, SLC39A14, TIMM22, FASN, ADGRG6, GATAD2A, SAMD11P1, COPS3, SPATC1, RP11-82O19.2, ELAC2, HORMAD1, SNAI3, PRDX1,
TYRO3P, ACLY, CCNE1, RPA1, ZNFX1, RP11-164H5.1, TARS1, MVD, SNX8, RELB, BLTP2, PLEK2, RP11-556O9.3, EPRS1, CPSF1P1, RP11-356I18.1, RBBP8, RPL31P58, RP11-107K17.2, RP11-720N19.1, ADM2, GAPDHP49, CH507-9B2.5, DUXAP8, RP11-687F6.4,
CBS, ICAM1, SF3B3, STK4, TP53TG5, RP5-1041C10.3, GARS1, AHCY, PSMD12, ARFGEF2, PRPF8, RPL26P35, IARS1, AC007919.19, USP10, C1QL4, ICAM5, EFTUD2, NCOA3, AC255361.1, PDGFB, RP11-667K14.8, AMFR, IL17C, BAIAP2L1,
SMCR8, DIAPH1, PDZK1IP1, HAVCR1, RP11-391L3.5, PRKAG2, RP11-383F6.1, SBNO2, CMTM4, RP11-3K24.2, MARS1, ABCA3, CTC-507E2.2, KLRC4-KLRK1, PABPN1L, ZNF587P1, ACACA, TNFRSF10A, VARS1, SLCO4A1, NT5C3B, H2AB3, FDX1P1, MTHFD1L, SPINT2,
RP4-620E11.4, HOXD10, KLRC2, AC002553.4, RP11-467P22.5, RPH3AL, UBE2O, YBX1P8, HOXD11, RP11-429A20.2, RP6-191P20.3, AKR1B1, RP11-635N19.2, TTC19, CYP51A1, DRC4, RP11-384L8.2, CTD-2331H12.8, PFAS, RAB3D, HMGB2P1, CH507-9B2.1, HELZ2, STK40, EIF3FP1,
EPOP, RP11-411G7.2, NLRP3P1, ZNF335, MRPL42P6, EIF3C, ITGB3, RP5-1073F15.1, AP3D1, TNFSF18, CDC42P1, AKAP1, PISD, GALR2, SERBP1P4, PAX2, AIMP1P2, RP1-315G1.1, PADI2, NUFIP2, KCNG2, P2RX5, PARD6B, COXFA4L3, SEC23B,
AP1G1, SLC48A1, CCL20, RP11-686G8.1, AL356585.1, AL356585.2, CARMIL1, RP5-1049G16.4, LITAF, UBE3C, TIMD4, RPS3P1, COX6CP1, CTU2, AFG3L2, PAX8, OSBP, ARAFP1, KLRC3, SHH, HNF1B, SP6, CTD-3138B18.4, ME2P1, ZNF598,
FLII, GCNT7, SLC38A1, MBTPS1, NFU1P2, CXCL1, SARS1, CDT1, RP11-1029M24.4, CNDP2, ST6GALNAC6, ATP2C2, RP11-231N9.1, COX6B1P3, ZC3H18, OGFOD1, RP11-269G24.8, PSMD11, ITPR3, VCF1, ARHGEF34P, KLRC4, CEP131, CTD-2535L24.2, ABCF2,
ZNF600, TYK2, AL589743.1, SIPA1L3, GP1BA, MTND1P32, CASR, CLDN1, RPS3P2, IRAK2, SBF1, RP11-75A9.3, ZNF460, ZNF805, CDC42BPB, MAST3, TRIP12, PLAU, CTD-3066C23.1, BTF3P6, SHMT1, UBN1, KLHDC4, TUFM, MTCH2,
CDK12, ELK1, SLX4, HOXD9, ATG4D, TNFAIP2, XPO6, NDUFA3P1, DNAJC11, ENTPD2, RP11-365D23.4, GALNS, PTBP3, NF2, SMG1P6, LRRN4, MYBL2, RBM22P3, RPL23AP2, TEX13B, PSMC4, RP11-552F3.12, RARRES2P6, TXLNA, PPCDC
